Organism: Mus musculus (genes given as human orthologs)
Source: Harmonizome dataset MPO Gene-Phenotype Associations
Set type: phenotype
Association: gene-phenotype associations from phenotyping studies of knockout mice
Measurement: association by various assays depending on phenotype

Genes (171):
PTPN1, NCOA1, CYP19A1, NCOR2, PNPLA2, ADCY3, MARK2, MC4R, SERTAD2, CIDEC, PRLR, ESR1, GPR26, CERS6, RPS6KA3, FGF21, CDKAL1, RLN3, INPPL1, ANKRD11, CIDEB, GHR, LEPR, CBL, ALOX5,
NPY1R, CLOCK, KDM3A, AGRP, DDI2, PLSCR3, TNKS, CHRM3, ANGPTL6, NCOA3, DOK1, PCSK1, ZBTB20, TLR2, SQSTM1, PRKAA2, FFAR4, AGPAT2, HAP1, CEACAM1, CRBN, GATM, NMU, FABP5, CSF2,
PYY, HTR2C, PTGS2, MAPK8IP1, RAI1, CNR1, BRD2, IL1R1, AKT1, LMNA, CEBPA, PLIN2, CAMKK2, KHDRBS1, THRA, FABP2, GNG3, BBS4, SSTR5, CAV1, GUCY2C, AGTR2, RAPGEF3, PRLH, LIF,
CRH, ALMS1, ARRDC3, KLB, EIF4EBP1, ACTB, GCGR, SERPINA12, MKKS, CPE, HDC, UBB, MCHR1, NMUR2, NPBWR1, LEP, APOE, CACNA1B, NOS3, DGAT1, MAPK8, CEBPB, ZEB1, PLIN1, OMA1,
TGFB1, PROX1, NPY5R, SOCS3, DRD3, APOC3, TNF, FTO, ANKRD26, BRS3, CREBBP, GNAS, PRKAR2B, NTRK2, ADRA1B, CCL13, ASIP, DMBX1, C3, SIK3, CTF1, LGALS12, IRS2, PREP, CRTC3,
WDTC1, PRKCI, BBS12, STEAP4, SELENOM, NOS2, LPIN1, PRKAB1, CD36, PIK3CA, ADIPOR1, TLR4, MSTN, ITPRID2, INPP5K, PDE10A, BSCL2, HRH3, PIK3CB, PLA2G1B, SLC27A5, SLC16A1, BCAT2, NEIL1, PNRC2,
BBS1, CAVIN1, IKBKE, INS, OSMR, PMCH, LIPE, PPARG, ACSS1, POMC, CCDC80, SAT1, PRLHR, MC3R, FFAR3, HRH1, PPP1R3C, ACACB, MRAP2, SIM1, AKT2

Gene list: abnormal circulating leptin level
anomaly in the blood concentration of the peptide hormone secreted by white adipocytes and believed to regulate food intake and energy balance (Mammalian Phenotype Ontology, MP_0005667)
Link: http://www.informatics.jax.org/searches/Phat.cgi?id=MP:0005667
